smyd3
Homo sapiens, Harmonizome dataset GeneRIF Biological Term Annotations

SET and MYND domain containing 3. This gene encodes a histone methyltransferase which functions in RNA polymerase II complexes by an interaction with a specific RNA helicase. Multiple transcript variants encoding different isoforms have been found for this gene. [provided by RefSeq, Dec 2011] (NCBI Entrez Gene Database, 64754)

Set type: biological term
Association: gene-biological term associations from literature-supported statements describing functions of genes
Measurement: association by literature curation

Genes (16):
DUSP4 ESR1 EZH2 FLT1 HGF KDM5A KRAS MAP3K2 MET MMP9 MRTFA MYL9 PGR PRDM2 RASSF1 SMYD3
